Organism: Homo sapiens
Source: Probes & Drugs

Targets (5):
- CA1 (carbonic anhydrase 1): biochemical pActivity 7.96
- CA12 (carbonic anhydrase 12): biochemical pActivity 8.34
- CA2 (carbonic anhydrase 2): biochemical pActivity 8.62
- CA9 (carbonic anhydrase 9): biochemical pActivity 9.52
- MTCA1: biochemical pActivity 6.27

Compound: PD217571
